Set: regulation of microtubule-based movement
Species: Homo sapiens
Database: Harmonizome dataset GO Biological Process Annotations 2015
Description: Any process that modulates the rate, frequency, or extent of microtubule-based movement, the movement of organelles, other microtubules and other particles along microtubules, mediated by motor proteins. (Gene Ontology, GO_0060632)
Link: http://amigo.geneontology.org/amigo/term/GO:0060632
Set type: biological process

Genes (15):
- HAP1 (huntingtin associated protein 1)
- NEFH (neurofilament heavy chain)
- TTLL6 (tubulin tyrosine ligase like 6)
- CCSAP (centriole, cilia and spindle associated protein)
- IGBP1 (immunoglobulin binding protein 1)
- BBS4 (Bardet-Biedl syndrome 4)
- CCDC40 (coiled-coil domain 40 molecular ruler complex subunit)
- BBS2 (Bardet-Biedl syndrome 2)
- CFAP20 (cilia and flagella associated protein 20)
- HDAC6 (histone deacetylase 6)
- CATSPER1 (cation channel sperm associated 1)
- LAMP1 (lysosome associated membrane protein 1)
- MKKS (MKKS centrosomal shuttling protein)
- DNAAF1 (dynein axonemal assembly factor 1)
- MAPT (microtubule associated protein tau)
